cellular detoxification of fluoride
Schizosaccharomyces pombe, Gene Ontology annotations

Any process carried out at the cellular level that reduces or removes the toxicity of a fluoride. These may include chemical modification or transport of fluoride away from sensitive areas and to compartments or complexes whose purpose is sequestration of the toxic substance.

Identifier: GO:0140114
Parent terms: is a detoxification of inorganic compound; is a cellular detoxification; part of cellular response to fluoride
Aspect: biological process
Evidence codes: IBA biological aspect of ancestor; IMP mutant phenotype

Genes annotated directly (2):
- fex1 (plasma membrane fluoride export channel Fex1): involved in, IMP PMID:27327046; IBA
- fex2 (plasma membrane fluoride export channel Fex2): involved in, IMP PMID:27327046; IBA
